Experiment (factor, cell type, genome): CTCF K562 HG19 (part 2 of 2)
Species: Homo sapiens
Database: ChEA3, ENCODE ChIP-seq library
Content: genes bound by the factor in one ENCODE ChIP-seq experiment

Putative targets, continued:
ITGB3, FAM124A, MIR4683, TBL1X, TIGD4, MAP2K1, ZNF615, POLR3F, TSPAN6, MOCS2, DNLZ, MRRF, PAN2, ELMO2, INSYN2B, MRPS7, IKZF5, ARV1, GDAP1, PIN1, TMEM39A, LINC00466, ACOT8, DRG2, SEMA4B,
ZNF674, UBE2F, GSTM3, RNF6, MTDH, WDR55, POLR3GL, BPGM, NAGLU, SNORD124, NHEJ1, ZNF284, PTK2, DCP1B, FOS, METTL2A, ARPC1A, DOC2GP, RARS2, CCDC138, VPS33A, MTCP1, FGF5, CCDC144A, PSAP,
RSPH1, TRIM52, CCDC83, SNAR-A2, POLR1C, CBR4, TSPAN16, PIAS1, SNORD74, BMP2K, PPIF, BLTP3A, SLC29A3, STX18-AS1, TMEM51, CAVIN2, MIR330, INCENP, EPOR, SF1, HMGB3P1, ZFAND2A, NGLY1, TEN1, CDC6,
NANP, HPS6, NR1H2, SACK1H, CGGBP1, GAK, OSGEP, PYM1, PHF19, OPA1, PIP5K1C, EDC3, RASGRP1, SOX13, SLC6A6, CHPF2, POLR2J, ANKHD1, METAP1, RPS10, TOMM22, NHLRC4, TMED8, LIMK2, CLYBL,
RNF150, AKIP1, WDR27, TMEM107, DEF6, CPAP, BBS5, RBBP6, RPS10-NUDT3, FUCA1, SLC19A2, EXOSC9, H3C2, SURF4, SNORA52, ELOA3BP, MAF1, TLCD4-RWDD3, TPH2, EIF4G2, PDCD11, TSSK6, BRD9, GNPDA2, BCR,
PCDHB18P, RABGEF1, UBAC2-AS1, HSPA13, TMEM101, CCDC144CP, ZBTB45, ZBTB39, TSFM, OR51S1, PRR23B, CLINT1, WIPF3, RAD54L, CUL9, TCERG1, SLC19A1, PFKFB2, SRSF3, CCAR1, ATP6V0E2, S100PBP, CCNL2, FBXO9, THUMPD3,
CBS, P4HA2, SMPD2, UFSP2, CAPG, NEAT1, NMT2, ATG5, DEPDC1B, TMEM120A, RPL10A, POGLUT1, ZNF770, JMJD4, LIMA1, NOL3, TMEM179B, RYBP, PUS7L, MBD2, DGCR6L, MIR4718, LRRC8B, ZBTB6, PCCB,
SREK1, B3GLCT, MAPKBP1, FAM3C, PSMD8, ZBTB26, PSMB7, VDAC3, DOCK11, TRIB2, ZNF649, SLC30A6, ZNHIT3, CD164, FZD4, PREB, RAB40C, ZSCAN12, CUL5, ZFP36, RPL29, ROR1, SLC25A44, TAF1C, PLEKHA8P1,
RND1, MNS1, TONSL, PARK7, APAF1, NAA11, BOD1L1, ZNF740, ZNF525, ZNF10, SPTY2D1, EID2, ARHGEF2, MORN4, TMEM41B, MIR520C, ZDHHC2, TBX21, LAMTOR1, FBXL13, ATP9B, ZNF266, TIGD7, DARS1, ZNF408,
ST3GAL5, HBD, KHK, UBXN4, AANAT, SKP2, TFG, CIAPIN1, PSMG3, TLE3, MAGEB2, NDUFB6, WDR19, MBLAC2, OSTF1, ZNF445, ATP5MF, ATP1B3, CHRNA7, FRG1BP, PDZD9, CPEB3, CADM1, TDRKH, SDAD1,
ABCC10, WFDC3, DHX34, PDE4A, WDFY3-AS2, MREG, MRM3, RGS5, YIPF3, SNX4, LARS2, FLII, DENND4B, HILPDA, FAM76B, TTC13, ITPRID2, CYP4V2, EIF2B3, ITGA10, KIAA1328, TIMM17A, ZNF205-AS1, TBC1D2B, RSRC1,
MT1DP, ANKRD27, RPL30, DDX20, ZBTB42, MRPL40, ENTPD3, SNX3, TPTE2P3, ZC3H10, AGPAT5, ZNF468, POLR3E, RAB1A, MTREX, ATG16L2, NRF1, BAIAP2L1, RBM45, COPS9, KEL, SNHG7, TMC4, FZD9, CHIC2,
PPP2R5E, SNAR-A14, NDUFA1, ERO1B, CCDC154, GMDS, DNAJA1, GCNT2, EPN2, SLC30A1, BAP1, TP53BP1, SYS1-DBNDD2, FXYD7, BCAR3, OGFOD1, EED, PCDHGB5, NME1, MYB, MCRS1, GLUD2, XPR1, CHCHD5, PPP1R15B,
RAPGEF3, FAM182B, AATF, PON3, LIN37, TMED9, MIR1281, PML, NSUN6, PLA2G4D, PKN2, SRSF4, CGB1, ALG10, GEM, GFM1, PPID, RPS24, DENND5A, HBQ1, SVIL, TMEM185B, POLR3A, STEAP1B, ASPM,
TMOD4, SGTA, GP1BB, FOXD2, CATSPER2P1, JADE3, IZUMO4, ZEB2, NOP14, H4C8, CCR1, B4GALT3, SLC38A4, PUS3, NR1D1, TOMM5, B4GALT1, ACOT13, TM9SF1, SPDYC, EXD3, SLC30A5, NUP107, TUBB2A, FBXO28,
PPP1R8, PGAM1, KRTCAP2, UCK2, PEX11G, BCL2L13, ATN1, ZNF772, KIF16B, CT45A3, TCTN3, ZNF594, B3GAT3, RNF123, SEPTIN2, NCOR1, MAP3K12, MAK, ANAPC10, NOMO1, RPL7A, TIPIN, PLAAT4, SDCBP, GALT,
ZNF517, SEC24B, CLGN, RPL23AP82, CDK11A, TIPARP, ADORA2B, GSTZ1, RNF141, SNHG5, SPRYD4, RPS19, UTP23, SARS1, COX7B, MAPK8IP1, ARPP19, TCP11L1, SNORD50A, ATAD1, RAPH1, B3GNT8, ABRAXAS2, NEURL2, AFG2A,
H4C11, NIPAL3, LRWD1, ESR1, IGF1, BLM, FRG1, NTPCR, TUBBP5, ACTA2, WBP2, ZCCHC9, ZNF841, KMT5A, CCPG1, HSD17B6, AK3, TMEM147, TMEM170A, ZNF268, RPL11, MCOLN1, ESYT2, COLGALT2, MZT2B,
PSMD3, IQGAP2, SNX29P1, LAS1L, HMSD, TAFA2, RWDD4, MAP2K7, PSMD5, UBTD2, POFUT1, DXO, CABP1, AXIN1, TRAPPC5, KPNA6, PRMT3, TMBIM1, KCTD18, KIAA0825, ZNF547, TAMM41, RGS9, EIF3G, CNPY2,
ACSL1, MAP3K20, SLC5A10, ALPL, CD82, PRDX3, SUZ12P1, SLC25A18, PFDN4, POLR2C, FBXO7, ZCCHC7, DCTN2, TBC1D25, COMMD6, COG8, WSCD2, HSD3B7, TMSB10, HIPK1, GABPB1-IT1, ITFG2, MIR4664, E4F1, TMEM135,
SNORD44, EPN1, INTS1, MIEN1, ASTE1, ALS2CL, CALR, KIF9-AS1, PRDM1, KIF3A, ATG7, HEATR5A, OAZ1, FSIP1, EBP, VPS28, PRIMPOL, CARD9, COPS4, GJC3, H3-3B, KDM1A, RNF34, SGSM3, SNAR-B1,
IL15RA, DNAJC2, KLHL24, RAB11FIP2, GOT2, VIRMA, RNF215, RRP1, VCF1, MIR4521, CASK, PPP1R21, HAUS8, TRPC4AP, MMS22L, POLE2, SLC30A4, MED28, LETM1, TTC1, ZNF582, TBPL1, RABGGTA, ZNF485, CENPQ,
MAML2, DCK, SAT1, ARL2BP, PSPC1, LPIN3, GPR37L1, SMC5, ZNF783, NECAP2, UBE2D2, OSBPL3, SYN1, ZNF624, SEMA3C, CHST14, COQ9, KLHL18, MRPL33, FAM53C, SLC35G1, ZBTB40, RUSC2, UTP6, MELTF,
XRN2, FAM78B, ZDHHC6, SACK1D, NBR2, GET4, CNTN5, GPR31, CCDC12, PTPRE, CBLL1, LRRC8C, METAP2, SPG11, EXT2, TMEM223, TIPARP-AS1, PEBP1, TOMM6, TAF1A, CCDC142, SLC7A6OS, RASGEF1C, UBL3, CCZ1B,
YKT6, TAF13, NCOA4, MIR663A, ZNF556, MAP2K2, LINC00254, CPE, NDUFB9, EEA1, VTN, SNAPIN, PCOLCE, USP15, NAA20, SRSF11, WDR45, MDC1, PABPC1, LSM10, OMA1, MDM2, NKAP, GLOD4, RBM14,
MIR1539, ACSS2, MIR1915, DCTD, KARS1, DUS2, TYSND1, HAUS7, BNIP2, SNORD32A, SNORA35, PTPN11, HCG11, DNMT3A, SSBP4, CCND2, ZNF18, MRPS2, PIM2, TAF10, MIR143, METAP1D, TATDN1, PWP1, FSCN1,
H3C12, IRAK2, ADAMTSL5, ATAD2B, TFAP4, PPP6C, SMCP, NUDT6, TIMCC, PHF7, TM2D3, IFT122, FBXO42, OSBPL7, TPT1, MAN1A2, SIPA1, ETS2, MECR, RADIL, NEURL3, THOC2, RPL12, ERP29, MTMR6,
ZNF721, MAPK1, TOX4, ZC3H14, UBAC1, TMEM52, ACTB, HSD17B11, CREM, CUX1, LHFPL5, EFHD1, MAPK1IP1L, CDC42BPG, ROM1, KDM3B, SNRNP40, OR51E2, TRIM24, SNAR-A3, H2BW1, FGF9, CBX8, UTP25, FGFBP2,
GPR3, JAGN1, MIR148A, CD8A, FAM86EP, RNFT2, SRSF2, UBQLN1, UGGT1, ATP6V1C1, RSPH3, SPART-AS1, USP25, HTR7, CCDC121, PRORSD1P, MAPT, ODAD4, EXOC6B, DDX10, AGAP2-AS1, DCAF10, PGBD4, ERLIN2, TCN1,
CLCF1, BDNF-AS, SLC36A1, LRRC42, LRRC71, SCRN2, AQP3, TYRO3, CT45A5, USP33, N4BP1, CDC42BPB, MTPN, ADGRL1, CTNNB1, ZKSCAN4, GRK2, HOXC10, ZNF100, SETMAR, BLMH, TMOD3, FNDC1, FAM86B1, CCDC116,
EXOSC6, CD80, HAUS5, CCDC150, GTF2F2, TOR1A, SLC16A14, ALG3, MRE11, COX8C, PRKCQ, GPD1, RINT1, SEC61A1, DOCK6, KLHDC2, PCNX1, STYXL1, SNU13, PHLDA1, CSNK1G2, ZNF425, CASP7, FAM66B, SLC20A1,
DUSP4, OSR2, ASAH1, ZNF568, TAF12, MRPL48, ADCK5, TINF2, ATP1A1, SLC48A1, DDX6, PALB2, CEACAM8, PEX1, BRIX1, AZI2, PIGH, COA7, CAPN5, FBXO34, PRMT7, POLDIP3, UBE3D, ISG20, HYAL3,
MIR3178, ZNF329, OGG1, CDCA7, DEK, MIR4515, RDH14, PLXNB3, ANKRD13C, UBR3, ZNF697, COL23A1, ANKRD46, MIR1307, ARHGAP40, PPP4R3B, RPIA, SMAGP, MED9, CNPY3, TSNAXIP1, UPF1, LZTR1, RPS27L, SPRYD7,
DPH1, POGLUT3, ZFP64, SCAP, SNAR-F, KBTBD3, TIMM8B, MED18, TLR6, FABP5, TXNIP, LBX2, SNORD100, TBPL2, PWP2, USE1, REEP5, COG1, EMC4, GEMIN2, EIF4EBP3, PAIP2, SLC46A3, MRPS21, TCL1A,
NDUFA6, FABP5P3, NCAPH, TTC39A, ZNF501, GRM1, PRDM4, GRWD1, NLE1, TTC33, ERGIC3, NPPC, MED25, RPL10L, RAB12, METTL4, LMBRD1, ADAP1, SAMHD1, MED4, PLK3, GAD1, ASAH2B, PCDHB5, ARHGEF18,
PEG10, MIR4505, TPK1, ALAS1, TSC1, DOCK9, TSEN2, PRICKLE2, RAB14, TP53, NEMP2, CKLF-CMTM1, LINC00222, MARCHF7, ITFG1, EMG1, BIRC5, ATF7IP2, DDOST, RHOT1, ANKRD18DP, ZNF414, C1RL, SKA3, CSTF3,
FDX1, MAP1LC3B2, RSL24D1, GDPD1, WIPF2, NUDT4, CREBBP, PCDHB12, SPAG5-AS1, DNAL1, SNX11, NBN, KLHL3, ANKFY1, RNF39, MTMR9, PPIL6, ZNF75A, OXR1, EIF3L, MEGF8, FCHSD2, SNORA56, PTRH2, DHRS3,
ANKRD44, SHF, IGHMBP2, ZFYVE19, MOB3A, FAM193B, MATN4, DLL1, TM7SF3, MRPS9, GRHPR, GRIN2C, ERCC5, SPHK2, PPIG, CUTA, IQCE, SNAI3-AS1, CDR2L, ZNF800, LRRFIP2, BCOR, CLTB, YTHDC1, CCNC,
ATP5F1B, INTU, MIR138-1, FAM225B, CEBPB, SELENBP1, MED30, JDP2, LSM4, CFD, JMY, COG2, GCHFR, BECN1, RAPGEF6, RAB3IP, SLC25A19, SIRT1, FCHSD1, RAD51D, NCAPH2, PLS1, OPA3, DBNDD1, AFMID,
CD99P1, BSDC1, MIR3143, UBE2F-SCLY, ANKRD6, CAPN1, TEX11, FA2H, SNAR-I, PCDHGA10, PIH1D2, ANO3, WEE1, IBA57, PRPF40B, MICAL3, CALR3, COQ10A, GPATCH11, SNAR-A7, HEXB, TCF25, ARL4A, URB1, PICALM,
CIRSR, ANKRD49, KDM4C, NOB1, POU2F1, TRAF6, IRAK4, TRMT10C, COG3, ZNF512, TIMM8A, RAB24, THOC5, ST6GAL1, CDK11B, NDUFA7, INPP5E, VCF2, SLC17A1, MIR1233-2, DCAF11, POLR3B, AKAP12, RPAP1, SPATA2L,
SSBP1, ANAPC2, CCDC90B, OSBP, ANAPC13, MTMR14, SCAI, ERP44, HSD17B7, TGOLN2, SNX17, MCL1, TAB1, KDM2A, CCDC6, NSUN5P1, FBXW2, SMARCAL1, ZFAT, KCNQ1, RPS3, POLH, LANCL1, H2AC15, VPS13D,
ACTR2, MYL12B, TMEM184C, SPATS2, ZNF548, MED12L, SEC14L1, AQP10, PATL1, TMEM208, SVIP, H1-4, GTF2H2B, ZNF668, NUDT22, FYTTD1, MAN1A1, PPP5C, ZNF648, RAB3GAP2, CHD1L, DHX33, MMP17, ASAP3, PPARD,
C5AR1, ZNF551, NDUFB3, XRCC3, SPOPL, C1QL4, EHD1, SESN1, ANKRD40, DECR1, HEBP2, TMEM192, CUL4A, LRRC20, EMP2, IFT81, PCDHGA2, PIP4P2, TPPP3, HDAC11, KCNAB2, MIR4732, SPC25, SYNRG, EMC9,
RSPH14, ARB2A, ERICH1, RNF216, HCG25, PANX1, SYPL1, RAB3A, ERO1A, CD274, CDC37L1, C1GALT1, ZNF691, FXN, DMAP1, RNASEH1, PIERCE2, USP48, CBLC, MAX, PAN3-AS1, SLC26A2, TFR2, CDCA5, ABLIM3,
B3GALNT2, RRAGA, HOXA10, LINC01816, CNPY1, KIN, IL10RA, PCDHA6, ITPK1, ME1, VPS8, RIF1, SYP, YY1, MYCBP, CCN1, CLDN12, STARD3, ACBD7, DIDO1, RMND1, UXS1, WDR70, TOMM34, TGS1,
DBR1, SYCE3, TNFRSF1B, SBDSP1, ERBB3, RPL9, LINC01061, JPT2, ZNF607, CEP120, NOL7, NPTXR, HCFC1R1, PCBD2, ZER1, SLC25A36, PCDHA5, SNORD24, CROT, LETMD1, PRKAB1, STAU2, SLC9A8, LRRC4C, EXOSC3,
ZNF600, ABTB2, TBC1D12, PYROXD1, PIGX, ENTPD7, SERPINB9, SERP1, AGO1, NUDT13, TNFRSF10B, SURF6, KIF27, PRKN, DISP3, RMI1, PPME1, PDLIM1, MIR197, STK17A, IFT38, MCM6, RPP14, GALNT11, CAMLG,
HOXD10, ALKBH1, ZNF638, RPS7, EDEM2, CLDN1, KCNA4, ADAMTS17, FXR1, SEC13, ZNF202, TMEM116, CLUL1, TBC1D15, STRBP, FRMD4B, STYK1, HBEGF, COL6A4P1, TRIM14, RAF1, CDC42EP3, TMEM59, TAF11, ZNF260,
UBE2N, CCBE1, PISD, ANLN, MYRIP, GGT7, VDAC2, ZCCHC8, LYAR, MS4A15, CCDC69, COL6A2, DIP2B, FNDC5, INTS5, APLP2, PEX3, TLCD1, PRICKLE3, SV2B, NMUR1, VASP, HSP90AB1, SLC35A1, LHX8,
IGSF9, DGKD, SLAIN2, ELMOD2, ARFGEF2, CKLF, PRRC2C, MIR3185, PCID2, PRSS48, FOXL2, KIFC3, ZBTB17, NIPBL, DRAM1, SLC23A2, ZSCAN25, PLPP6, ACY1, ARHGAP5, MPC1, VPS37C, CDS2, GTF2E2, MKNK2,
ATIC, ZNF749, DCUN1D4, PABPC4, PLSCR3, CMTR1, CDK20, GPN2, PODNL1, QSER1, DGAT1, UQCRH, PRMT9, NEK11, SIRT3, TRAPPC2B, KCTD12, KIF18B, SLC27A2, EIF1AX, ZNF197, TENT5C, SNORD42B, TPM3, RAB6A,
ZNF771, BRCA1, DNAH14, ZNHIT6, TAOK3, ANKRD10, NR2C1, SETD7, MCM3AP-AS1, TUFM, CAB39, NTAN1, MRPL58, RTN4R, PPP1CB, LENG1, COPS5, TMEM219, ST6GALNAC1, SPATA7, DFFB, PUF60, MMAA, FITM2, MIR3939,
DRC4, DYNLL1, EAF2, ZNF580, GNPDA1, TRIM47, ZNF341, DUSP3, FOXRED1, GNB1L, AMZ2P1, KRT19, NFKBIB, TOM1L1, ERAS, RPRD1A, MIR4697, ZNF518A, CCDC148, FBXO30, KMT2E, ZNF781, DOLPP1, TAF9B, RPRM,
EXOG, DGUOK, ASNS, CTU2, JAK2, PRSS21, TP53I11, COPE, LMAN2, PCDHGB7, TFAM, LDAF1, VPS13B, TMEM184A, ANAPC7, TRIM3, NUDT18, PABIR3, KIF15, RNF146, SAR1B, WASHC3, F2RL3, LINC00240, CAND2,
TMEM14A, FGF7, AAK1, NAXE, MAT1A, ZCCHC3, MRGPRF, UNC79, JADE1, SCARNA2, EDN1, HNRNPU, MIMS1, WDR5B, OCRL, PTRH1, GIN1, SNORD111B, CLUHP3, ACAD9, RPSA2, CDKN2C, WDR7, PPP2R1A, GSTA5,
NTHL1, EIF5B, FASTKD1, LINC02389, CGRRF1, FCSK, WDR41, WASHC4, ROPN1L, SRP19, HERPUD2, HSDL1, SAMD11, SGCZ, TAGLN, WRAP73, ZNF823, ZNF701, DET1, TGFA, BAMBI, ETV5, SPAST, MAP1LC3B, ALOXE3,
TMEM214, H2BC17, PSMD9, TTPAL, CCDC149, EXOSC4, HES1, SRRT, ACOX1, ACBD6, ARL8B, GTF2H2, SLCO4C1, CAV1, ALDH5A1, GGACT, DRC8, HDDC3, SLC39A14, CHAC2, ZZZ3, H4C15, ZNF83, LUC7L2, IER3,
PCM1, MBD1, DOK3, ATXN3, TAF1D, TBC1D14, GHDC, PHOSPHO2, SS18L2, SEC23IP, ADGRB3, ELAC2, CCNT1, AMFR, DYNC2H1, PDE12, ZNF385A, SMCR8, TTLL1, ATP6V1F, POFUT3, MOB2, IPO4, MAP4K5, PRDX4,
OTUD7B, SYNGR2, GNPTG, SLC13A3, PRKAG1, GOLPH3, CLDN6, SRSF9, SYTL2, CYB5R4, ANXA7, RUFY4, TBL2, H1-3, DOCK7, GCC2, TAF1B, RSL1D1, RALGAPB, TMEM14C, ANKRD20A11P, GEMIN4, IER3IP1, CLNS1A, TSPAN4,
CFAP57, ADPRS, PRAME, POLR2H, LSM3, TMEM272, KIF2C, TMEM221, P4HA3, NCDN, CREB3, SEMA4F, MFSD2B, RPL3, RPL31, MMP19, PLBD1, ZNF436, BRD7, MPDU1, CIAO3, RFWD3, SLC16A9, BTBD17, PLOD1,
ZNF814, RERG, METTL5, LRIG2, ZNF573, FBXO6, ZMYM2, CEP290, ANGEL2, NOM1, SHMT2, RIGI, CHMP3, DAPK3, ANKRD31, CDCA8, SH3BGR, FOSL1, SRP9, FAM110A, ADRA1B, TDRD7, KCTD20, SCN3A, SULF2,
DHDH, TLCD5, CENPL, ZBTB33, LRRC40, KBTBD2, ZNF337, EEF1A1, ACTR3C, SIRAL1, SMARCA5, LEKR1, MYEOV, CIB2, CYB5B, KIFAP3, GPD1L, APOL4, ZNF653, ODAD1, RNF208, RAD54B, RRP1B, CSPP1, FCHO2,
P4HTM, GSDMD, RTN3, RPL5, SSRP1, PCTP, AP4B1, ZNF280C, SRSF10, HYOU1, TMEM41A, MRPS31, LYRM4, DNAJC21, SETD1A, NIPSNAP2, TUSC3, IRF1, CCDC127, SLC25A20, PIKFYVE, RARS1, TTC14, GNB5, ZNF696,
FBXW5, SUPT5H, M6PR, SEPTIN7P2, CEP104, PRTFDC1, MCCC1, TBK1, RBM15, SCARB1, FBXO22, ABI1, ATG10, SLC9A5, GALNT18, LRBA, WDR44, OLFML3, TDG, DHFR, THAP2, TMCO6, ADGRG3, RPL7L1, NOAZFP,
MND1, LPCAT1, ATP5ME, ARHGDIA, FNIP1, ATP5PB, ADGRF3, NPY1R, TMEM164, VPS72, CCZ1, RAI1, GEMIN8P4, ATG16L1, MED17, DYNC2LI1, NUMB, ABR, PAK2, AP1B1, MAP2, LPIN1, IFI35, NELFA, PPA2,
ADAT1, PRKCH, RGPD8, SLC28A1, AQP11, API5, NTRK1, HSPA14, BPTF, MLEC, RGPD6, ADCYAP1, UBA52, TNFAIP3, STIM2, EP400, LDLR, MYH7B, CASP3, ELOVL2, MTHFD1L, DAP3, TTC39B, ARHGEF16, SOCS2,
SOCS4, KHDRBS1, FBXL9P, PLEKHJ1, SIRT5, PRSS30P, ZRANB2, C1D, LRRC58, UGGT2, FRA10AC1, MED7, RHOBTB3, DPP9, CBLN2, ANKRD20A5P, HSPA4L, NEK5, ETV1, ARMC5, ACSM3, IPO11, GP6, LCN10, NAXD,
LRSAM1, CISH, WDR33, TRIP4, MARCHF8, ZC4H2, TK1, CCDC59, FAM66E, HUS1, CRBN, CEMIP2, EMC1, MBOAT1, GNPTAB, VTRNA1-3, TSPAN17, GDE1, MAGOHB, CCND1, RPP40, LSM11, FAM133B, RSF1, PRPF6,
SNHG3, MSL1, DNAJC22, TNFRSF21, CEBPA, RIDA, TNR, RASSF6, NABP2, YTHDC2, ABCA15P, PAK1, OXTR, CCM2, CRISPLD2, GFOD2, LARS1, PKN3, MXI1, BOLA3-DT, ZNF585A, NOP56, BAG1, GMPPA, TOMM20,
SUGT1P3, ANKRD34A, SPOCK1, ENTPD4, WIF1, COCH, APBB2, SUV39H1, FAM162A, SLC35B3, CCDC47, MUS81, UNC13D, PLCD3, GGCX, SCAF8, TBCA, SLC60A2, PSMA5, DGCR6, EIF3D, MAP3K6, ZNF611, GMFB, NDUFS3,
SLC22A17, SPATA2, CEP76, NDUFS2, CREG2, ARIH1, MAP7, IL11RA, GLIPR1L1, HPD, SLC35F3, WT1-AS, SMYD3, KYNU, RBAK, AP4M1, PDXDC1, GPAM, GNAL, NOL10, RPS6, SPECC1, ZNF599, PTDSS2, RBPJL,
UBL5, MIR100HG, MAN2A2, CT45A6, CCNYL1, PSMB5, APC, MEST, PABIR1, SLC12A2, MEAF6, SULT1C4, CELF5, CRPPA, GRPR, ORMDL1, SCFD1, GTSE1, SOD2, SNX13, ACAT1, ZCCHC4, HOMER3, EIF5A2, ZNF569,
HNRNPLL, SPATA24, TMTC4, BNIP1, ARHGAP4, NUDT3, STARD7, TWSG1, ATP6V1G2, PCDHGA7, SLC66A3, SOAT1, NELFB, TARS2, POLR2J2, SPPL2A, ZNF575, ADAM30, CCDC77, STRA8, RPP30, SP9, PHKG1, CCDC87, PERP,
NCOA3, OAT, ZSCAN21, RMDN1, SAAL1, RAB11FIP5, FAM171B, ARHGAP11A, SLC38A9, FBXW8, GFI1B, NDUFA8, CC2D1B, SCNN1G, STARD10, KATNA1, FBXW9, ELMOD1, MRPL4, CLASP2, MKRN2, TNFRSF11A, RSBN1L, TIA1, MYO1D,
ADAM17, RNF166, FADS1, CACNB3, EEF1AKMT2, SYNM, POLM, SLC13A2, INSIG2, TTC23L, CCDC126, OR2L13, ZNF204P, PPAT, PPM1J, STAT2, RPS15, AKAP1, PDE3B, CPD, FAM13B, TTLL4, UBL7, RPRD2, CSKMT,
MED23, PPP1R12A, HTT-AS, DGAT2, TRMT2A, TTC4, GOLIM4, HMGN4, ARMC7, TMEM255B, CHMP5, LDHA, CREB1, ZBED11, CCL23, JRK, GPRC5A, POLK, ACO2, RAB4B-EGLN2, DLD, ZFP36L1, MON1B, LIN54, TMED7-TICAM2,
MRTO4, ZC3H12D, TRPT1, RAB21, KIZ, HELQ, BUB3, BCAS2, NFE2, SLC30A10, SNORD1C, EMID1, CENPF, MIR3188, SGPL1, GTF2H2C, STX16, STAT1, ANO6, VTI1A, KCNH1, LRCH3, PPIL3, GPAT4, SUGT1,
PLEKHO2, MMP15, TIPRL, SPEF1, IFT70B, DENND1B, ZNF526, TPD52L1, EIF2D, ZNF180, EI24, ITGA6, TMEM134, RPL32, OTUD3, H2AC12, UQCRC1, XYLB, DYNC1I1, PI4KA, CREG1, PSMD6, MELTF-AS1, ELOVL1, ALG10B,
TOR1AIP2, BCAS4, ARHGAP22, TMEM18, NRROS, YME1L1, PMS2P3, PSMG1, MIR320A, ARF4, ACER2, ATP8B4, DNM1, PPIH, SEPSECS, ANP32B, BRWD1, ABCD4, HIC1, ZNF417, TMEM44, PPIB, KLHL17, AURKAIP1, SLCO6A1,
ARMC12, MLLT11, TMEM150A, ORMDL3, ELL, GNAS-AS1, MIR1322, TPST1, CCDC57, RAB30, SELENOK, MTERF2, PITX3, SEC24D, DNAJC28, RAD18, PCDHGA9, RNF138, TEKT4P2, APBB3, CITED2, CHMP6, STOML1, ZFYVE9, NMRAL2P,
ZC3H12C, ZNF765, PAGE4, NSMAF, CALU, TEX10, PLOD3, PDHA1, DESI2, CCDC28A, TRA2B, MESTIT1, ADD2, NAA25, SAE1, PDCL3, NDC1, PIGB, BATF2, MLNR, FSD1L, PLVAP, BCAT2, CUL7, PTPN9,
IPO9, NOC4L, MIR3908, NUS1, SLC4A2, SNAR-G2, PCDHGA11, NXF1, GALNT4, ENTREP3, DONSON, SPTB, FAM76A, HMG20A, HLCS, NGFR, SERTAD2, ULK3, F5, MIR3615, THAP8, NHLRC1, HSDL2, ABCA17P, ADSS2,
IL6ST, KREMEN2, NUDT7, AUP1, SEPTIN11, CCDC15, LIF, STRIP2, CATSPER4, NDUFAF3, FASN, TRMT13, MGST3, FXR2, ILK, CEP20, TLR5, COG6, PPP2CB, SLC25A32, SLC35F5, PCGF5, NBAS, MED26, HM13,
DAPK2, MPP2, PXT1, ARL2, SLC25A22, TARS1, SYNGR1, KIF21A, UBE3B, VPS36, EPHB1, LAMC3, ANKRD63, METTL1, PRKAB2, NOTUM, COIL, THUMPD1, LMBR1L, TMEM128, TBL3, UQCRFS1, SLC25A28, PKIG, ZBTB11,
PRKCA
